Organism: Homo sapiens
Source: ChEA3 tissue library, adipose
Content: genes co-expressed with the factor in samples of this tissue

Co-expressed genes (300):
GEM, ELL, RNF19B, BAZ1A, MYH9, AKAP8, PDE4B, ARID5A, BATF, USP36, PPRC1, CHD4, NAMPT, ILKAP, TAC1, CHD1, OTUD4, SH2D2A, EIF1, SLC37A1, NDST2, THRAP3, VASP, FOSL2, KDM6B,
IL4R, ADAMTSL2, CXCL2, ATF3, NOLC1, DUSP16, IL12RB2, SPRY2, MOB3C, MCL1, CASP4, ANKRD27, PHF20, STX4, SLC2A3, MAT2A, HBEGF, CCL2, NFKB2, ETS2, NR4A3, LY75-CD302, LMTK1, TP53BP2, IRF1,
CPSF4L, FMNL3, P2RY2, DIAPH1, MIER1, LYPD3, MYC, YBX3, RHBDF2, NFKBID, CCDC47, NLRP6, INO80, DDX21, RNF122, ETV7, CHSY1, PLAUR, SOCS3, DGKG, IL18R1, MACROH2A1, SMAD3, CD274, IVNS1ABP,
JAK3, TBC1D1, TDRD7, ILF3, RFX2, JUNB, EWSR1, DBNL, ADCY3, NAP1L1, FIP1L1, CEMIP2, DENND5A, IGLV8-61, CDK17, C11orf96, PTPN5, CANX, PLK3, LIF, NOS3, TRPC3, VWA2, BRPF1, FUBP1,
RELB, TCN1, INMT-MINDY4, PPP2R2A, MAPKAPK2, H3-3B, SSRP1, SBNO2, GAL3ST1, NFRKB, TRA2B, ZBTB21, RPGR, RALGDS, RAP1A, SEMA4A, GRB10, LRRFIP2, ZIM2, CADPS2, TRIB1, FGFR1, TNFRSF6B, ARPC4-TTLL3, RBM11,
MROH2B, NCOA5, KHDRBS1, PUM3, FCN3, MPO, ABI3, SART3, PITPNB, GFRA3, CCAR2, ADGRB3, MTCL3, MAP3K3, GALNT18, RASAL1, SPEF1, ALDH3A1, CMTR1, GFPT2, MAP3K8, SMIM5, SLC8A3, PRRG2, DOCK4,
RHOA, NT5C3AP1, COP1, GMDS, AC002985.3, EVA1C, SPTLC2, RPL28, TSKS, RP5-874C20.8, BCL3, KRT17P5, RPS16, CTD-2026G22.1, RP11-169K16.8, RP3-369A17.6, SAFB, WFDC9, PYDC1, MED12, C6orf118, RNF183, EPHA2, FCHSD2, SPEM1,
MTMR14, ZBTB49, IRF4, MAEL, UBN1, IFI16, GABRD, EPX, PLEKHA4, STK10, RP11-1365D11.1, ATP13A3, ATP11A, INPP5D, GYPA, MAML1, C7, ADAMTS4, SYS1-DBNDD2, HAUS8, TCOF1, RMC1, PIM1, NFATC2, OSM,
LYLDT1, NAE1, PGAP1, ICAM1, FUBP3, CA8, PIWIL4, LOC102724594, CSRNP1, NUP153, ACVR1B, KIF21B, VRK1, EBF4, NUP160, HNRNPF, PPP1R15A, MTM1, EIF4G1, CEACAM5, GADD45B, CBFB, NAT10, UAP1, SLC39A14,
TOR1AIP1, KDM1B, JAK1, CAP1, IQGAP1, IL15, CDH19, ABLIM2, RALB, CFAP61, ASXL1, YWHABP2, TLE4, DHX40P1, VCAM1, TMIGD3, INTS8, PTGS2, ZSWIM5, MPP4, ATP11C, KDM4C, CREM, NFATC1, PSME1,
THOC6, CD177, CXCL13, RALGAPB, PMF1-BGLAP, BCOR, PELI1, SPI1, SDCBP, SPAG9, PDCD1, CHURC1-FNTB, ARAP2, TAF4B, NRAP, CCDC9, WWC3, SF3B2, AQP7P3, TNNT3, APOBEC3H, BMX, CATSPER3, TERF2, SERPINF2,
C2CD4B, PADI4, SLC12A2, CNOT6, PPP1R15B, NFYA, RBAK-RBAKDN, TRAPPC10, RRP12, TRAIP, PKIG, MAT2B, CDKN3, JPH1, BHLHE40, IL15RA, ARL5B, ABL1, KLF4, TMEM39B, TMEM176B, RSBN1, CRACDL, EML4, SH2D4B

Transcription factor: NFKB1 (nuclear factor kappa B subunit 1)
